# Heartburn

Organism: Homo sapiens
Source: DisGeNET, all sources
Class: Sign or Symptom

Score 0.3 or more (1):
TRPV1

Score below 0.1, mostly text-mined (138):
- CYP2C19 (cytochrome P450 family 2 subfamily C member 19)
- CA9 (carbonic anhydrase 9)
- CYLD (CYLD lysine 63 deubiquitinase)
- PTGS2 (prostaglandin-endoperoxide synthase 2)
- TNMD (tenomodulin)
- MFT2 (Trichoepithelioma, multiple familial, 2)
- ALB (albumin)
- ATP12A (ATPase H+/K+ transporting non-gastric alpha2 subunit)
- ATP4A (ATPase H+/K+ transporting subunit alpha)
- CA1 (carbonic anhydrase 1)
- F2RL1 (F2R like trypsin receptor 1)
- GAST (gastrin)
- EIF6 (eukaryotic translation initiation factor 6)
- PIK3CA (phosphatidylinositol-4,5-bisphosphate 3-kinase catalytic subunit alpha)
- PIK3CB (phosphatidylinositol-4,5-bisphosphate 3-kinase catalytic subunit beta)
- PIK3CD (phosphatidylinositol-4,5-bisphosphate 3-kinase catalytic subunit delta)
- PIK3CG (phosphatidylinositol-4,5-bisphosphate 3-kinase catalytic subunit gamma)
- NR1I2 (nuclear receptor subfamily 1 group I member 2)
- KCNK9 (potassium two pore domain channel subfamily K member 9)
- NPDC1 (neural proliferation, differentiation and control 1)
- GER (Gastroesophageal reflux)
- ASIC1 (acid sensing ion channel subunit 1)
- ACTB (actin beta)
- ADRA1A (adrenoceptor alpha 1A)
- ADRA2B (adrenoceptor alpha 2B)
- ACAN (aggrecan)
- KLK3 (kallikrein related peptidase 3)
- ATF4 (activating transcription factor 4)
- BRS3 (bombesin receptor subtype 3)
- BTN1A1 (butyrophilin subfamily 1 member A1)
- TSPO (translocator protein)
- CACNA1E (calcium voltage-gated channel subunit alpha1 E)
- CASP3 (caspase 3)
- CAT (catalase)
- CD5L (CD5 molecule like)
- CD44 (CD44 molecule (IN blood group))
- CD69 (CD69 molecule)
- CFTR (CF transmembrane conductance regulator)
- CHRM3 (cholinergic receptor muscarinic 3)
- CLN3 (CLN3 lysosomal/endosomal transmembrane protein, battenin)
- CRYZ (crystallin zeta)
- SLC25A10 (solute carrier family 25 member 10)
- CYP2A7 (cytochrome P450 family 2 subfamily A member 7)
- DAG1 (dystroglycan 1)
- ECI1 (enoyl-CoA delta isomerase 1)
- DHCR24 (24-dehydrocholesterol reductase)
- SARDH (sarcosine dehydrogenase)
- DNMT1 (DNA methyltransferase 1)
- SLC26A3 (solute carrier family 26 member 3)
- EDNRA (endothelin receptor type A)
- EFNB2 (ephrin B2)
- EPO (erythropoietin)
- FOXF1 (forkhead box F1)
- NR5A2 (nuclear receptor subfamily 5 group A member 2)
- FUT3 (fucosyltransferase 3 (Lewis blood group))
- GABRA6 (gamma-aminobutyric acid type A receptor subunit alpha6)
- GATA6 (GATA binding protein 6)
- GDNF (glial cell derived neurotrophic factor)
- CBLIF (cobalamin binding intrinsic factor)
- GLA (galactosidase alpha)
- GPR42 (G protein-coupled receptor 42)
- DNAJB1 (DnaJ heat shock protein family (Hsp40) member B1)
- IDH1 (isocitrate dehydrogenase (NADP(+)) 1)
- CCN1 (cellular communication network factor 1)
- KCNK3 (potassium two pore domain channel subfamily K member 3)
- KIT (KIT proto-oncogene, receptor tyrosine kinase)
- LOX (lysyl oxidase)
- LPP (LIM domain containing preferred translocation partner in lipoma)
- MB (myoglobin)
- MGMT (O-6-methylguanine-DNA methyltransferase)
- MT-CO2 (mitochondrially encoded cytochrome c oxidase II)
- PAEP (progestagen associated endometrial protein)
- PAH (phenylalanine hydroxylase)
- PLS1 (plastin 1)
- POU5F1 (POU class 5 homeobox 1)
- MAPK8 (mitogen-activated protein kinase 8)
- PTGER1 (prostaglandin E receptor 1)
- S100A10 (S100 calcium binding protein A10)
- SRL (sarcalumenin)
- SLC9A1 (solute carrier family 9 member A1)
- SOD1 (superoxide dismutase 1)
- SOX2 (SRY-box transcription factor 2)
- SOX10 (SRY-box transcription factor 10)
- SPTA1 (spectrin alpha, erythrocytic 1)
- SSTR4 (somatostatin receptor 4)
- TAT (tyrosine aminotransferase)
- TFF3 (trefoil factor 3)
- TNF (tumor necrosis factor)
- TPO (thyroid peroxidase)
- VEGFA (vascular endothelial growth factor A)
- VEGFC (vascular endothelial growth factor C)
- LAT2 (linker for activation of T cells family member 2)
- TFEB (transcription factor EB)
- GPR68 (G protein-coupled receptor 68)
- FZD4 (frizzled class receptor 4)
- ENDOU (endonuclease, poly(U) specific)
- LPAR2 (lysophosphatidic acid receptor 2)
- ASIC3 (acid sensing ion channel subunit 3)
- HMGN4 (high mobility group nucleosomal binding domain 4)
- CXCR6 (C-X-C motif chemokine receptor 6)
- TCFL5 (transcription factor like 5)
- CPSF4 (cleavage and polyadenylation specific factor 4)
- DKK1 (dickkopf Wnt signaling pathway inhibitor 1)
- MCF2L2 (MCF.2 cell line derived transforming sequence-like 2)
- LPAR3 (lysophosphatidic acid receptor 3)
- DKK4 (dickkopf Wnt signaling pathway inhibitor 4)
- DDX41 (DEAD-box helicase 41)
- PAF1 (PAF1 component of Paf1/RNA polymerase II complex)
- SLC52A1 (solute carrier family 52 member 1)
- ACSS2 (acyl-CoA synthetase short chain family member 2)
- ACKR3 (atypical chemokine receptor 3)
- ISLR2 (immunoglobulin superfamily containing leucine rich repeat 2)
- GRHL3 (grainyhead like transcription factor 3)
- LGR6 (leucine rich repeat containing G protein-coupled receptor 6)
- TRPM8 (transient receptor potential cation channel subfamily M member 8)
- PPP1R2C (PPP1R2 family member C)
- IL33 (interleukin 33)
- MRGPRX3 (MAS related GPR family member X3)
- MRGPRX4 (MAS related GPR family member X4)
- EXOSC6 (exosome component 6)
- GPR151 (G protein-coupled receptor 151)
- BEST3 (bestrophin 3)
- OXER1 (oxoeicosanoid receptor 1)
- APOBEC3A (apolipoprotein B mRNA editing enzyme catalytic subunit 3A)
- GPRC6A (G protein-coupled receptor class C group 6 member A)
- ATP6V0D2 (ATPase H+ transporting V0 subunit d2)
- MRGPRX1 (MAS related GPR family member X1)
- VN1R17P (vomeronasal 1 receptor 17 pseudogene)
- GPR166P (G protein-coupled receptor 166, pseudogene)
- NEPNP (nephrocan, pseudogene)
- POU5F1P3 (POU class 5 homeobox 1 pseudogene 3)
- POU5F1P4 (POU class 5 homeobox 1 pseudogene 4)
- MIR652 (microRNA 652)
- HPP1
- HBD (hemoglobin subunit delta)
- LINC01672 (long independently transcribed non-coding RNA 1672)
- APOBEC3A_B (APOBEC3A and APOBEC3B deletion hybrid)
- MTCO2P12 (MT-CO2 pseudogene 12)

UMLS: C0018834
